Kinase: PAK6 (p21 (RAC1) activated kinase 6)
Organism: Homo sapiens
Source: PTMsigDB
Category: kinase substrate sites from in vitro kinase-to-phosphosite screens

Substrates and sites (17):
- ACACA (acetyl-CoA carboxylase alpha): S1762
- ACLY (ATP citrate lyase): S656
- ACSS2 (acyl-CoA synthetase short chain family member 2): S28
- AIMP1 (aminoacyl tRNA synthetase complex interacting multifunctional protein 1): S164
- ARHGEF10 (Rho guanine nucleotide exchange factor 10): S1169
- CDC73 (cell division cycle 73): S212
- GPHN (gephyrin): S280
- GYS1 (glycogen synthase 1): S646
- MCM2 (minichromosome maintenance complex component 2): S229
- MTUS1 (microtubule associated scaffold protein 1): S1205
- NSF (N-ethylmaleimide sensitive factor, vesicle fusing ATPase): S207
- PAK6 (p21 (RAC1) activated kinase 6): S113; S179; S207; S165; S347; S351
- PCNT (pericentrin): S1696
- PRDX3 (peroxiredoxin 3): S181
- SEPHS1 (selenophosphate synthetase 1): S6
- SND1 (staphylococcal nuclease and tudor domain containing 1): S150
- SQSTM1 (sequestosome 1): S24
